Organism: Homo sapiens
Source: BloodGen3 blood transcription modules
Method: co-expression across 16 blood transcriptome conditions

Genes (15):
BAMBI, GRB14, H2AC11, INF2, IRX3, LMNA, HS.545426, MSRB3, NDUFAF3, PF4V1, PTGS1, SMOX, ST7, TMEM40, TPM1

Module: M16.109 Platelet
Module aggregate: A34
